Gene set: infarct of liver
Species: Homo sapiens
Database: Harmonizome dataset DISEASES Text-mining Gene-Disease Association Evidence Scores
Set type: disease
Association: gene-disease associations from automated text-mining of biomedical literature
Measurement: association by text-mining

Genes (13):
WRAP73, KRT3, FGD1, GOT1, ALPG, ALPP, ALPL, GOT2, PIGA, F2, F5, GGT1, MTHFR
